Human papillomavirus 105 E7 protein (gene: E7)
Homo sapiens, Enrichr library Virus-Host PPI P-HIPSTer 2020

Set type: human proteins that interact, or are predicted to interact, with a virus or viral protein
Resource: http://phipster.org/

Genes (45):
- ARHGEF4 (Rho guanine nucleotide exchange factor 4)
- B2M (beta-2-microglobulin)
- BAG3 (BAG cochaperone 3)
- BRCA1 (BRCA1 DNA repair associated)
- CD8A (CD8 subunit alpha)
- CHAMP1 (chromosome alignment maintaining phosphoprotein 1)
- CSNK2A1 (casein kinase 2 alpha 1)
- EGFR (epidermal growth factor receptor)
- EGR1 (early growth response 1)
- ELAVL1 (ELAV like RNA binding protein 1)
- ESR1 (estrogen receptor 1)
- EZR (ezrin)
- FN1 (fibronectin 1)
- GRB2 (growth factor receptor bound protein 2)
- GSTP1 (glutathione S-transferase pi 1)
- HNRNPK (heterogeneous nuclear ribonucleoprotein K)
- HNRNPR (heterogeneous nuclear ribonucleoprotein R)
- ITGA4 (integrin subunit alpha 4)
- LILRB1 (leukocyte immunoglobulin like receptor B1)
- MSN (moesin)
- PCBP1 (poly(rC) binding protein 1)
- PCBP2 (poly(rC) binding protein 2)
- PDIA2 (protein disulfide isomerase family A member 2)
- PFAS (phosphoribosylformylglycinamidine synthase)
- RAD23B (RAD23 nucleotide excision repair protein B)
- RB1 (RB transcriptional corepressor 1)
- RBL1 (RB transcriptional corepressor like 1)
- RBL2 (RB transcriptional corepressor like 2)
- SMAD3 (SMAD family member 3)
- SQSTM1 (sequestosome 1)
- SRC (SRC proto-oncogene, non-receptor tyrosine kinase)
- SREK1 (splicing regulatory glutamic acid and lysine rich protein 1)
- SUMO1 (small ubiquitin like modifier 1)
- SUMO2 (small ubiquitin like modifier 2)
- TARS1 (threonyl-tRNA synthetase 1)
- TP53 (tumor protein p53)
- TRIM28 (tripartite motif containing 28)
- TXN (thioredoxin)
- UBC (ubiquitin C)
- UBD (ubiquitin like modifier D)
- UNG (uracil DNA glycosylase)
- VARS1 (valyl-tRNA synthetase 1)
- VCAM1 (vascular cell adhesion molecule 1)
- VHL (von Hippel-Lindau tumor suppressor)
- ZNF182 (zinc finger protein 182)
